Organism: Sus scrofa
Source: Gene Ontology annotations
Aspect: biological process
Evidence codes: ISS sequence or structural similarity

Genes annotated directly (1):
- RHOA (ras homolog family member A): involved in, ISS

Further genes annotated to more specific terms (10):
- SLIT2 (slit guidance ligand 2)
- ROBO1 (roundabout guidance receptor 1)
- ZMIZ1 (zinc finger MIZ-type containing 1)
- SUN1 (Sad1 and UNC84 domain containing 1)
- CDK5R1 (cyclin dependent kinase 5 regulatory subunit 1)
- SRGAP2 (SLIT-ROBO Rho GTPase activating protein 2)
- DISC1 (DISC1 scaffold protein)
- RTN4 (reticulon 4)
- DAB2IP (DAB2 interacting protein)
- LAMB1 (laminin subunit beta 1)

GO term: cerebral cortex cell migration
The orderly movement of cells from one site to another in the cerebral cortex.
Identifier: GO:0021795
Parent terms: is a telencephalon cell migration; part of cerebral cortex development
Child terms with annotated genes: cerebral cortex radially oriented cell migration (8); cerebral cortex tangential migration (2)
